Optic Atrophy
Homo sapiens, Harmonizome dataset DisGeNET Gene-Disease Associations

Xref MGI. (Human Disease Ontology, DOID_5723)

Link: https://www.disgenet.org/browser/0/1/0/C0917796
Set type: disease
Association: gene-disease associations curated from genetic association studies
Measurement: genetic association by data aggregation from genome-wide association and other genetic association studies

Genes (692):
TMTC3, PNPLA6, RBP3, AUH, FKRP, MT-ND6, MICU1, TRAPPC11, CEP290, NGLY1, CHD7, KCNC3, MT-CO3, PHB2, PRKAA2, NAGA, TNF, ATXN2, KIF1B, ERCC5, SEMA4A, SSBP1, CTRL, PIK3CA, NDUFS2,
SLC1A2, SARDH, NDUFS8, PEX5, MAP1LC3B, TMED9, HLA-A, CDK5R1, MFSD8, OPA1, RP1, HSD17B6, TBC1D7, SND1, FGF12, TUBGCP6, MAP2K2, DHDDS, MPDU1, ZNF408, NR1H2, CNKSR2, YME1L1, AGXT, CACNA1F,
CA2, TBC1D20, PANK2, GNAS, NPTX2, EYS, EIF2B4, TXNRD1, PLA2G6, LAMP1, ACE, HLA-B, ASAP2, AFG3L2, EBP, CLTC, SIRT1, BNIP3, CYP1B1, SCO2, FDXR, SURF1, SOD1, SIX6, SOX5,
RAB18, LIPT1, TUSC2, EIF2B3, NDUFA12, TBC1D24, ACO2, NOS3, DIAPH1, DNMT1, TFAM, MT-ND4L, UBA5, APP, SCN8A, PARS2, XPC, ERF, PAX6, TCIRG1, RFC1, TPPP, ITM2B, POLR3H, ERCC1,
LETM1, TIMM50, CAST, DPYD, DGUOK, GJB6, VPS13B, SMOC1, PRKAB1, OAT, OPA3, TBCE, SOD2, MAPK1, KNSTRN, CYP7B1, WDR4, PHLDA2, WNT3, PMPCA, SLC19A3, PEX13, DMPK, VCAN, ESR2,
ANTXR1, CISD2, RPIA, ELAVL1, SLC13A5, ATXN3, TTC8, SZT2, STMN1, CDC42, GTPBP2, DENR, COX8A, SERPINA1, COX10, REG3A, ROM1, NFE2L1, PDE6B, SART3, SYNJ1, OPTN, CD274, ERCC3, ATP1A3,
RECQL4, EPG5, SLC39A14, SCAPER, PRKCA, NDUFV2, ATAD3A, ERG, DDB2, SNRPN, CRYZ, MT-ND3, DPM2, AKAP1, CCDC22, TSC1, IFNB1, ACOX1, ABCA4, SMN1, ARSA, CRPPA, FIS1, TRAPPC12, COXFA4,
GLB1, GNAQ, RGR, HES1, ELP1, ALG13, TOMM70, RAB3GAP1, SLC6A9, BRAF, IMMT, CFAP418, EIF2B1, TP53, MCU, GRIA2, RPE65, CAPN1, PDE6G, POMT1, ADCK1, OAS3, CC2D2A, SLBP, CASP3,
PEX10, CASR, SLC29A3, GALC, CTNNB1, AARS2, ATIC, HLA-DRB1, COX15, XPA, TNFSF11, WWOX, HIRA, CTC1, TAP2, NDUFAF6, SCO1, KRAS, BGLAP, TCTN2, MT-ND5, MOG, OSTM1, CNNM4, PDSS1,
PRDM16, RAB11B, CLDN5, PIEZO2, MT-ATP6, PET100, GABARAPL1, POMGNT2, TPX2, ATXN7, RERE, MT-ND2, VPS11, GRIN2D, B9D1, RTN4IP1, KIAA1549, MOGS, TUBGCP4, MGP, MFN1, B3GNT1, MAPT, MTFMT, L2HGDH,
PIGQ, NDUFS4, VPS33A, SDHA, POMGNT1, MIPEP, VEGFA, GGT1, DNM1L, AARS1, CLRN1, SLC7A14, MYC, IL1B, NDUFAF4, DGKG, AHR, RBM10, FGFR2, ASAP1, MAS1, GCA, POGZ, SYNGAP1, FH,
SCYL1, ACTL6B, UTRN, MAP2K1, TBCD, PSAP, TP53BP1, SLC5A1, NALCN, PCLO, AGBL5, TRAK1, GABRD, FOXRED1, CBS, ACTB, BCAP31, CFAP410, WDPCP, PEX26, PDE6A, RSPO2, COX5A, STT3B, DKC1,
IDH3B, CRMP1, RPGRIP1L, GABPA, CKAP2L, GLA, SPG7, GMCL1, AMPD2, AKR1B1, TK2, ENO2, H2AX, NT5C2, OFD1, NDUFV1, TACO1, IFT140, INPP5K, CEP55, NDUFA10, POMK, GMCL2, UBE3B, PRPF6,
WFS1, CAT, GMPPB, DHX38, SERAC1, SLC26A5, S100B, NOG, HSD17B10, NRL, ARX, GLIS3, IMPDH1, TWNK, YAP1, MRPS30, EPRS1, TOPORS, MT-CYB, B3GALNT2, APTX, NDUFB8, MED12, MTHFR, WARS2,
PEX12, AQP4, BCS1L, GCLC, REEP6, CCDC88A, GABRG2, AIPL1, NUS1, COX6B1, DNAJC19, AFM, SLC19A2, TNFRSF11A, CDHR1, RP2, NDUFA1, PEX14, AHI1, SIL1, USH2A, DECR1, ISCA2, MICOS13, CRX,
B3GLCT, GGTLC3, AAAS, CNTNAP1, PEX19, CACNA1C, ATRX, DPM1, STAMBP, KLHL7, PRKAA1, ZNF513, CUX1, PEX1, TOE1, GNA11, SNURF, CLN3, FKTN, WASHC5, CLCN7, SEC24C, TMEM107, GPAA1, MYO5A,
PRKAR1A, CDH1, PDAP1, GSTM1, NDUFS1, CACNA1B, SKI, SNAP29, CHSY1, PDHX, PROM1, PRPF8, MUL1, GRN, PRPF31, NMNAT1, EMC1, SQSTM1, GMPPA, NDUFAF5, SMN2, NDUFAF2, PLAA, IBA57, TFG,
GSTT1, MAG, NDUFA2, CNR2, RXYLT1, MTO1, MT-ND4, CPOX, NFKB2, MCOLN1, NDUFAF3, LRAT, BCL2, WDR73, MTRFR, CYP2B6, TACSTD2, NDUFA11, SLC52A2, ARL6, FGF21, MKS1, EIF2B5, MT-CO2, CYFIP2,
ARL2BP, AMD1, TWIST1, IMPG2, NUP62, FTL, COX20, CLP1, EPHB2, SDHD, TMEM67, AR, TOMM40, RHO, TREH, DNM1, ATP6V1A, WDR45, KIF1A, POLG, COL4A1, POMT2, KCNAB2, EEF1A2, GJA1,
NARS2, GP1BB, RPL24, SIRT3, PLXNA2, AP3B2, ENDOG, GLRX5, SON, NIPBL, TMEM216, YWHAG, NFATC1, PLP1, SCN1A, ACP3, BBS2, RDH12, KLC2, NEK2, IFT172, KRT10, SLC25A46, CNGB1, EIF2B2,
KCTD7, PORCN, ARV1, ERCC4, LY6E, NDUFS7, PPARG, PARL, POU3F4, PRPF4, POLR3A, TSFM, MT-ND1, RPS6KA3, HUWE1, HCN1, SOST, OMA1, TFPI, PEX6, STXBP1, ST3GAL5, ATP8A2, ADAR, NTRK2,
SEPSECS, PKLR, JMJD1C, TNFRSF11B, PINK1, FGFR3, PPP3CA, MAK, POTEF, TBX1, NFE2L2, SNX10, MERTK, SLC25A19, NELFA, EPHX1, IDH3A, MRPS34, KCNB1, MAD2L1BP, FLRT1, RP9, FRMPD4, PEX11B, UFD1,
SH3BP2, ARL3, IKBKG, RAB23, SEMA6A, TFB2M, GSR, CCDC50, PEX3, NDUFA13, RLBP1, PCARE, RNF216, PLIN1, NR2F1, PRPS1, GJC2, KEAP1, MFF, DAPK2, NRF1, LRP5, PEX16, RPGRIP1, PMEL,
SLC14A1, ADI1, FXN, PDHA1, GRM2, PPT1, CA4, RAB3GAP2, FSCN2, ABHD12, CSPP1, TMEM126A, FMO3, FA2H, CACNA1A, IL1A, UCHL1, ARVCF, BEST1, NLRP3, FASTKD2, ZNHIT3, GABRB2, TUBB4A, SEMA3E,
KIF11, LRP4, NDUFB11, NECAP1, PRCD, NDP, FLVCR1, ECHS1, NDUFS3, PCK1, NR2E3, COX14, PAPOLA, B9D2, SPATA7, SAG, ATXN1, PEX2, CRB1, IFT88, PTPN22, P4HTM, PACC1, NBAS, DARS2,
MTPAP, YARS2, TXN2, MMUT, CDKN1A, PPARGC1A, PGD, BNIP3L, COMT, KAT6A, C19orf12, CEACAM1, NSD2, ASCC2, GRIA1, CYC1, NFIX, SNRNP200, ERCC2, TSC2, LCN2, CERKL, ERCC8, MFN2, RPGR,
KCNA2, CASK, SUMF1, HGSNAT, TULP1, TGFB1, SRD5A3, CAV1, PRPF3, ASIC1, PLK4, SCN3A, TUB, LARGE1, SDHAF1, FCSK, COA8, CPLX1, ALG3, FAM161A, MECR, DHCR7, BECN1, DAG1, ERCC6,
KIZ, TMEM231, ADAM22, GUCA1B, NDUFA9, ZNF592, PRPH2, ARHGEF18, RREB1, PDXK, PGAM5, BTD, TIMM8A, LEP, CNGA1, ASPA, MT-CO1
